FKBP2 (Homo sapiens): relations recorded in MSigDB transcription factor motif sets

FKBP2 has its expression controlled by CEBPA; E2F1; EBF2; EGR4; GATA2; GATA3; HNF4A; ITGAL; LMO2; MAZ; NR1H3; NR1H4; NRF1; RXRB; SP1; SRY; TFCP2; VDR; ZBTB14.